Transcription factor: ZSCAN2 (zinc finger and SCAN domain containing 2)
Species: Homo sapiens
Database: ChEA3 tissue library, urinary
Content: genes co-expressed with the factor in samples of this tissue

Co-expressed genes (300):
NANOG, ZBTB8A, ZNF713, AC005176.2, PLCXD1, C17orf75, RPP14, GATD1, PMCHL1, DZANK1, AL360294.1, FUT2BP, METTL2B, WDR73, POMT2, PSPN, AP006285.1, AP006285.2, RBM23, GMEB1, TSPAN10, TRAPPC2, AC009967.3, RP11-229P13.2, ZNF766,
CRIPTO3, FCAR, ST3GAL2, PRR27, HSCB, RSPH10B2, RPS6P20, SPRYD4, AC010287.1, C15orf40, TRIM73, ZNF7, SPATA31C1, EIF3EP2, MED28, HIF1AN, ING5, LRRC36, AC110926.4, PLA2G2C, C9orf85, SLC35E3, FBXL20, EXD1, PEX26,
AP1M1, ORAI2, CA5A, ZNF445, RP5-859M6.1, GABPB2, SLC36A3, IL40, MTPAP, DNAJC5B, ARHGAP42P4, RP11-333E13.4, ANKLE2, IDO2, PNLIPP1, KIAA1958, YWHAQP5, AC111200.2, IZUMO1, MYOZ3, PDILT, MYL10, LRIG2, DAPK2, GREB1,
TMPRSS7, ZBTB25, RP11-606M12.1, NOL9, YIPF4, ZNF599, RP11-820K3.3, GPN2, GFI1B, RP11-266I3.1, IRGQ, COX6B2, NPAP1P3, ARHGAP42P5, MORN3, TYW5, HEATR9, FLJ42102, AC105339.1, OPA3, IZUMO2, DUSP28, VENTXP4, CA14, HMGB1P39,
ITGA2B, HEMK1, AP3S2, ZDHHC24, ZNF382, CHST12, ZNF383, TRPC5, AMD1P4, TSLIG1, ZNF789, ARPIN, TBXA2R, TMEM68, HAMP, STKLD1, TERB2, STMND1, RP11-34P1.1, FAM131A, LY6G5C, RP11-347J14.4, CYB561A3, LY6G5B, DRAXIN,
XXBAC-BCX105G6.12, FBXO43, GCNA, ESCO1, AC092933.4, AC068044.1, KRT8P29, AGO3, FAM177A1, PRAM1, TMEM145, MAP3K19, PCDH11X, GPR12, RP11-1016B18.1, SPACA7, MTND2P12, ADGRD2, RP11-77H9.1, SNRPD1, ZNF431, GATAD1, FANCD2OS, RP5-961K14.2, SSU72,
MDM4, RPL30P11, RP11-648O15.1, NOTO, COX18, ZNF70, SETDB2, TLCD3B, UBE2L5, RP11-449H3.1, RPL7AP65, TMC1, CRX, LINC02210, TRUB2, TRIM72, GTF2IP11, RP11-1348G14.1, RP11-286N22.8, RPS20P22, NRDE2, ZNF329, NEK9, COG8, FAM227A,
BCAS4, ART3, NCBP3, PSMD9, AC108925.1, TRAPPC5, ETF1P2, GEMIN6, TCEANC, TSLIG3C, KLHL33, TLCD2, DNAAF6, ZBTB8B, BEND2, RP11-597G23.1, AC007325.1, CA6, HINFP, DAND5, ARL5C, DRC8, IAPP, C2orf80, EXOSC6,
ZNF101, TAF8, PBOV1, TTYH1, NBR2, SCAND2P, BPIFB5P, KLK10, ISLR2, SLC5A5, ATP6V0A2, GNG4, MTND1P10, PTGES3L, MTND4P30, TNFRSF9, ZNF639, CABP4, MILR1, AC073551.1, PANO1, UBE2V2, CEP19, EPB41L4A, VTI1BP4,
ATCAY, AC016712.1, AL354828.1, DDX17, TMEM192, PCBD2, RP11-444E17.6, FTLP10, AKR1D1, TRPV1, RILPL1, BRDT, MED17, RP11-270M14.1, ZNF136, AC074019.2, P2RX5-TAX1BP3, OR1AB1P, MARCHF9, AACS, PRXL2C, MPIG6B, ZNF620, CTRC, FCRL2,
VHLL, RP13-130D24.1, APOC1P1, FLCN, METTL16, LAT2, TMEM67, DMC1, TMEM239, ZNF557, HMGB1P8, TTLL10, MTCO1P15, ZNF829, CSF2RA, UBE2Q2P2, C3orf70, SPATA21, TRIM59, PADI4, RP11-44D5.1, BMPR1A, SMAD2, SLC19A4P, AL354828.2,
MRLN, KCNK6, DNAJC7, ASB18, PIF1, NANOGP1, EFCAB11, SMU1, RP3-499B10.3, RP13-198D9.4, RP11-166O4.4, ZNF90P3, TAS2R3, BTBD18, DFFB, TSPAN31, NLRP12, NSRP1, NPAP1P2, TBC1D27P, MAPKAPK5, WDR31, CFAP300, DNAAF1, TMEM266
